Organism: Homo sapiens
Source: ChEA3 tissue library, lung
Content: genes co-expressed with the factor in samples of this tissue

Co-expressed genes (300):
TAF1C, BAIAP2, STING1, ARHGEF15, IFT140, RGS22, RGL3, MAPK15, MLLT6, CRACDL, HDAC7, SLC25A27, SH3GLB2, TPPP, RAB17, TPPP3, CFAP184, MEGF6, TOM1L2, ALS2CL, PLXNB1, DAB2IP, ENTREP1, TLE2, RFX2,
GRAMD2A, PITPNM3, SLC25A29, LGI4, TUBGCP6, LIMS2, NRBP2, WNT9A, CROCC, CYB561, SH2B1, CNKSR1, ZNF135, TJP2, KNDC1, ENKD1, FAAH, ID4, WDR6, CRY2, ESRP2, PPP1R13B, TTLL3, CBX7, CIRBP,
THBS3, TMEM125, RAPGEF3, ECHDC2, RP11-1212A22.4, CFAP44, VEGFA, ZMAT1, CIMAP1B, CDK10, SLC5A4, NKX2-1, WDR90, MUM1, WDR19, NTN1, AGAP3, EXD3, EML3, BICDL2, SUN1, TJAP1, PCDHB15, CDS1, THNSL2,
SELENBP1, DNALI1, DNAH2, SDC4, SACK1E, HEXD, EVA1A, CFAP91, TTC21A, RXRA, KANK2, JMJD7-PLA2G4B, RALGDS, TSPOAP1, ARHGEF17, ZMIZ2, ZBTB22, ZDHHC11B, FOXJ1, NUMA1, ARVCF, SLC15A2, PLA2G6, LTBP3, HYI,
ANKS1A, NSUN7, ATP2C2, USP43, MAN2C1, STK36, BCAM, EPS8L1, ARGLU1, APLP2, SH3BP2, PBX2, ARAP1, JUN, PACSIN2, PRKCZ, DOT1L, TSC2, SFTA3, DNAJA4, SNRNP70, EFCC1, MAP6, ARHGEF2, MYO15B,
CFAP65, MAP3K6, CGNL1, CASZ1, RGL2, PCGF3, IFT172, CYP4X1, DOCK6, HSPD1P21, RAB11FIP1, NOTCH4, KLF4, ADCY4, CCDC191, WDTC1, NEIL1, GIGYF1, PNPLA7, CFAP73, BMP2, EPN2, AACSP1, RP11-949J7.8, FHOD1,
CDC42BPG, MYH14, DUOX1, PARP10, SLC25A25, TBCEL, TMT1A, HSPA12B, EVPL, VWA3A, GAS2L2, UPF1, PHF2, CPAMD8, MATCAP1, CALCOCO1, SIN3B, TMC4, RP11-486B10.4, SHANK3, TDRD10, TMPRSS2, RXRB, GOLGA8A, SCNN1B,
OBSL1, DNAAF1, CFAP410, ROBO4, SCNN1G, TNS2, NR4A1, CHKA, TAPT1, CHKB, TNXB, RBM6, LTBP4, KDM2A, RHPN1, CNTROB, GOLGA8B, TEKT2, PER1, FHDC1, ANKRD11, ANKRD65, NXF1, PPL, GABBR1,
USP54, GATA6, CCDC17, SLC12A4, NKD2, ZCCHC14, CHAD, SRF, ADD1, CFAP52, CLK2, LRRC71, DCST2, TNS1, SPEF1, ZDHHC1, UBXN10, CCNL2, STAT6, SEMA3B, LRRC10B, ZNF395, TEF, CFAP90, SGSM2,
CSNK1D, CFAP43, DLEC1, SRRM2, RIPOR1, P4HTM, ANAPC2, SCGB1A1, ZNF204P, CDK9, VN1R85P, ZDHHC11, CDHR3, AQP1, AMY2B, GNA14, ODAD1, TBX4, DRC10, LMNA, CAPS, SPAG8, DRC3, USP48, PER3,
MAB21L4, DDX17, FHL1, EGR1, DYNLL1P7, HOOK2, RANBP10, GAS7, LMTK1, HTT, ZNF862, EHBP1L1, MICALL2, RP11-2C24.9, SHROOM3, DNAI1, CEBPD, MLLT1, CD164L2, PRX, DRC1, CCDC78, RPL21P42, CLDN4, ODAD3,
TMEM94, RASIP1, RIBC1, CASKIN2, CCDC40, RP11-367G18.2, KLF9, PLEKHS1, FAM193B, CRIPAK, LENG8, SF1, MUC15, RERE, IRX3, AGR3, FUBP3, CCN1, CTC-425K20.1, CDKN2B, GPRC5A, WIF1, BBS1, CFAP70, PTPRU

Transcription factor: ZSCAN18 (zinc finger and SCAN domain containing 18)
